Organism: Xenopus tropicalis
Source: Alliance of Genome Resources disease annotations
Evidence codes: IEA electronic annotation

Associated genes (1):
- rlbp1 (retinaldehyde binding protein 1): implicated via orthology, IEA based on RLBP1 (Hsa), Rlbp1 (Mmu), rlbp1a (Dre)

Disease: Bothnia retinal dystrophy
A fundus dystrophy that is characterized by early onset of night blindness and decreased visual acuity that progresses to blindness in early adulthood, has material basis in mutation in RLBP1 gene.
Identifier: DOID:0050683
Synonyms: Vasterbotten dystrophy
Parent terms: is a fundus dystrophy; is a Hereditary Eye Diseases
